inositol-1,4,5-trisphosphate 5-phosphatase activity
Danio rerio, Gene Ontology annotations

Catalysis of the reaction: 1D-myo-inositol 1,4,5-trisphosphate + H2O = 1D-myo-inositol 1,4-bisphosphate + phosphate.

Identifier: GO:0052658
Parent terms: is a inositol-polyphosphate 5-phosphatase activity
Aspect: molecular function
Evidence codes: IBA biological aspect of ancestor

Genes annotated directly (2):
- inpp5b (inositol polyphosphate-5-phosphatase B): enables, IBA
- synj1 (synaptojanin 1): enables, IBA
